# PMC8310889-41392 2021 606 MOESM1 ESM.docx-4-JAK3 JAK3

Organism: Homo sapiens
Source: Enrichr library Rummagene kinases
Set type: gene sets mined from supplementary tables of open-access papers
Resource: https://rummagene.com/

Genes (13):
- KRAS (KRas proto-oncogene, GTPase)
- KDM6A (lysine demethylase 6A)
- KMT2D (lysine methyltransferase 2D)
- MPL (MPL proto-oncogene, thrombopoietin receptor)
- KMT2B (lysine methyltransferase 2B)
- MN1 (MN1 proto-oncogene, transcriptional regulator)
- KIT (KIT proto-oncogene, receptor tyrosine kinase)
- KDM2B (lysine demethylase 2B)
- KMT2A (lysine methyltransferase 2A)
- MECOM (MDS1 and EVI1 complex locus)
- KDM5A (lysine demethylase 5A)
- KMT2C (lysine methyltransferase 2C)
- KMT2E (lysine methyltransferase 2E (inactive))

Study: PMC8310889
